# trans-Golgi network membrane

Organism: Aspergillus nidulans FGSC A4
Source: Gene Ontology annotations
Aspect: cellular component
Evidence codes: IEA electronic annotation

The lipid bilayer surrounding any of the compartments that make up the trans-Golgi network.

Genes annotated directly: located in, IEA (4):
ANIA_02736, ANIA_06112, kex1, vps10

Identifier: GO:0032588
Synonyms: trans Golgi network membrane
Parent terms: is a organelle membrane; part of trans-Golgi network
